ZSCAN31 (zinc finger and SCAN domain containing 31)
Homo sapiens, ChEA3 tissue library, other lower GI

Content: genes co-expressed with the factor in samples of this tissue

Co-expressed genes (300):
TRDMT1, RNF180, DCDC2, BDP1, MECOM, SPATA17, RP11-255H23.2, FAM151B, ZNF559, ZNF100, EPPIN, GPR137C, OTUD6B, ZNF486, CCDC148, ODF2L, CLHC1, NAA35, SLFN12, SLX4IP, ZNF226, RBBP8, ZFP30, DCLRE1C, PIBF1,
AL356053.1, RESF1, BMPR1B, BICD1, BEST3, PACRGL, RUFY2, MTBP, DNAH14, CD160, ZDHHC13, FYB2, ZNF44, RIPK2, DNAH7, AASDH, ZNF493, ZNF680, WNT7A, PGM2L1, EFCAB6, PPM1K, ZNF93, REST, ZNF681,
FBXO22, HTN3, ZPBP2, TRMT9B, NSD3, SPRY3, PAXIP1, KRR1, GCSAML, RP11-313J2.1, SCAF11, TACSTD2, TYW5, CEP162, MTA3, ZNF254, TMC2, NAA15, USP37, STAU2, NEMF, ING3, ZNF43, ZNF138, CAPS2,
LECT2, FZD3, DNAI4, VNN3P, MYNN, FRRS1, ZNF626, ASB4, TBC1D32, RBM41, TRPS1, ZNF136, ANKRD26, TEC, EXOC1, HSPBAP1, DHX40, ZNF852, SRFBP1, ZFYVE16, RABL3, ICE2, GGNBP1, DPY19L1P1, PREX2,
TECRL, SIX4, DNAH6, KATNAL2, AC000367.1, ZFP37, B3GAT1, RP11-460N11.2, RP11-64D22.1, CPAP, SLC4A1AP, SEMA3E, SPICE1, TEX35, SERPINA10, ALG11, AL596220.1, MTREX, ELP2, MDM2, GPATCH2, OXR1, ZNF430, BNIP3P40, IFT74,
DPH6, DGKE, DRC9, SLC25A30, MDH1B, GLIPR1L1, NXNL2, SRSF12, C6orf163, LHFPL5, C3orf49, ZNF721, KCNV1, SMC5, ZNF606, ZNF141, PAIP2B, MBD4, SLC10A7, CADM1, STK33, SPATA6L, NPAP1, RP11-29O13.1, MTHFD2L,
BET1, SUV39H2, ZNF85, CEP83, ZNF595, KLHL14, GRIP1, MFAP3L, ALG10B, CCDC39, SENP7, ZNF736, GSTO2, PUS7L, ATXN3, MMS22L, AMMECR1, IFT81, CCDC30, ATRX, PPP1R9A, LINC02898, CFAP44, CARF, ZNF480,
KLRC4, FBXL2, KMT2E, DNAJC24, ZNF660, CFAP69, DNM1L, S100PBP, ZNF568, DGKH, CDH12P2, MIGA1, ZNF780A, CPN2, HOOK3, SPATA6, VCPKMT, KANSL1L, KIAA0586, FAM169A, BNIP3P26, C8orf34, LCA5L, CHMP1B2P, DELEC1,
ZNF737, CYP46A1, RP11-749H20.3, ZNF84, SAMD12, ZNF431, EFHC1, ADAM28, PRKAA2, ARID4B, DYNAP, ZNF225, CMTM6, ZNF37BP, TXK, TRIM13, PLCB1, AC004004.2, AC007000.10, BLOC1S5, XRCC2, KLHL7, ZNF37A, ZNF709, PDE6C,
ANGEL2, APPBP2, GPALPP1, WFDC11, CCDC138, CNTRL, BBIP1, NPAS3, MTMR8, TRA2B, NAA16, TUT4, PHIP, ZNF846, UGGT2, RP1-290F12.3, GIN1, PTPN4, AP002962.1, VEZT, AACSP1, TAS2R64P, PGBD2, IFNW1, STK3,
AL138479.3, CEP290, RP11-484L7.2, ZNF250, CBR4, ZNF799, SLFN12L, SMC6, MRE11, PABPC4L, PFN1P2, ARL6, AEBP2, RP3-382I10.7, POTEC, SOX5, GOLGA6L10, ZCCHC4, ZNF658, RP11-474D14.2, FRMD4B, NDUFAF6, MTF2, MAP3K1, ZNF678,
CDK4P1, SEPTIN14, FAM120C, GLMN, ZNF441, U2SURP, PTER, INTU, MARK2P4, TCEA1, CEP112, KMT5B, KLF8, CCDC169, RP11-522B15.6, ZNF502, KRABD5, ICA1L, PRSS16, RUFY3, SHPRH, ZNF292, SCAI, NAPG, TRIM33
